Organism: Rattus norvegicus
Source: Gene Ontology annotations
Aspect: molecular function
Evidence codes: IEA electronic annotation; ISO sequence orthology

Genes annotated directly (1):
- Slc5a6 (solute carrier family 5 member 6): enables, IEA; ISO

GO term: pantothenate:sodium symporter activity
Enables the transfer of a solute or solutes from one side of a membrane to the other according to the reaction: pantothenate(out) + Na+(out) = pantothenate(in) + Na+(in).
Identifier: GO:0015498
Parent terms: is a modified amino acid transmembrane transporter activity; is a monocarboxylate:sodium symporter activity
